# GO0031659 positive regulation of cyclin dependent protein kinase activity involved in g1 s

Organism: Homo sapiens
Source: miEAA, miRWalk GO mature

microRNAs (38):
- hsa-miR-33a-5p
- hsa-miR-128-3p
- hsa-miR-122-5p
- hsa-miR-302b-3p
- hsa-miR-146a-5p
- hsa-miR-21-5p
- hsa-miR-302c-3p
- hsa-miR-143-3p
- hsa-miR-302a-3p
- hsa-miR-301b-3p
- hsa-miR-215-5p
- hsa-let-7a-5p
- hsa-miR-324-5p
- hsa-miR-542-5p
- hsa-miR-133b
- hsa-miR-615-3p
- hsa-miR-106b-5p
- hsa-miR-185-5p
- hsa-miR-27a-3p
- hsa-miR-149-3p
- hsa-miR-155-5p
- hsa-miR-30a-5p
- hsa-miR-26b-5p
- hsa-miR-133a-3p
- hsa-miR-1-3p
- hsa-miR-7-5p
- hsa-miR-93-5p
- hsa-miR-210-3p
- hsa-miR-125b-5p
- hsa-miR-145-5p
- hsa-miR-451a
- hsa-miR-302d-3p
- hsa-miR-335-5p
- hsa-miR-192-5p
- hsa-miR-16-5p
- hsa-miR-193b-3p
- hsa-miR-17-5p
- hsa-miR-484
